# polrmt

Organism: Homo sapiens
Source: Harmonizome dataset GeneRIF Biological Term Annotations
Set type: biological term
Association: gene-biological term associations from literature-supported statements describing functions of genes
Measurement: association by literature curation

polymerase (RNA) mitochondrial (DNA directed). This gene encodes a mitochondrial DNA-directed RNA polymerase. The gene product is responsible for mitochondrial gene expression as well as for providing RNA primers for initiation of replication of the mitochondrial genome. Although this polypeptide has the same function as the three nuclear DNA-directed RNA polymerases, it is more closely related to RNA polymerases of phage and mitochondrial polymerases of lower eukaryotes. [provided by RefSeq, Jul 2008] (NCBI Entrez Gene Database, 5442)

Genes (5):
GABPA MRPL12 POLRMT TFAM TFB2M
